Organism: Caenorhabditis elegans
Source: Gene Ontology annotations
Aspect: biological process
Evidence codes: IBA biological aspect of ancestor; IEA electronic annotation

Genes annotated directly (3):
- sec-61.G (Protein transport protein Sec61 subunit gamma): involved in, IEA
- tomm-20 (Mitochondrial import receptor subunit TOM20 homolog): involved in, IEA
- trak-1 (HAP1 N-terminal domain-containing protein): involved in, IBA

Further genes annotated to more specific terms (52):
- dhhc-6 (Palmitoyltransferase)
- spcs-2 (Signal peptidase complex subunit 2)
- dhhc-12 (Palmitoyltransferase)
- sec-61.B (Protein transport protein Sec61 subunit beta)
- spcs-1 (Signal peptidase complex subunit 1)
- dhhc-2 (Palmitoyltransferase)
- srpr-1.2 (ncRNA)
- F25G6.9 (Signal recognition particle 14 kDa protein)
- spe-21 (Palmitoyltransferase)
- icd-2 (Nascent polypeptide-associated complex subunit alpha)
- dhhc-9 (Palmitoyltransferase)
- ggtb-1 (putative geranylgeranyl transferase type-2 subunit beta)
- sec-61.A (Translocon Sec61/SecY plug domain-containing protein)
- mon-2 (Monensin-resistant homolog 2)
- F25G6.8 (Signal recognition particle 14 kDa protein)
- srpr-2.2 (ncRNA)
- F21D5.7 (Signal recognition particle 54 kDa protein)
- sec-62 (Translocation protein SEC62)
- trap-3 (Translocon-associated protein subunit gamma)
- dhhc-4 (DHHC-types zinc finger protein;Palmitoyltransferase;Zinc finger DHHC domain-containing protein 4)
- rep-1 (Rab proteins geranylgeranyltransferase component A 1)
- vps-41 (Vacuolar protein sorting-associated protein 41 homolog)
- CD4.11 (MAM domain-containing protein)
- dnj-29 (J domain-containing protein)
- spcs-3 (Signal peptidase complex subunit 3)
- spe-10 (Palmitoyltransferase spe-10)
- srpr-1.1 (ncRNA)
- dhhc-7 (Palmitoyltransferase)
- dhhc-10 (Palmitoyltransferase)
- vps-15 (non-specific serine/threonine protein kinase)
- sgt-1 (SGTA homodimerization domain-containing protein)
- vps-8 (Vacuolar protein sorting-associated protein 8 central domain-containing protein;Vps8 domain-containing protein)
- F37F2.2 (putative signal recognition particle 19 kDa protein)
- dhhc-8 (Palmitoyltransferase)
- dhhc-11 (Palmitoyltransferase)
- srpr-3 (ncRNA)
- lonp-2 (Lon protease homolog 2, peroxisomal)
- ZK512.4 (Signal recognition particle 9 kDa protein)
- srpa-72 (Signal recognition particle subunit SRP72)
- tram-1 (Translocating chain-associated membrane protein)
- num-1 (Numb-related protein 1;PID domain-containing protein)
- C01F1.6 (Ankyrin repeat domain-containing protein)
- dhhc-1 (Palmitoyltransferase)
- dhhc-3 (Palmitoyltransferase)
- srpa-68 (Signal recognition particle subunit SRP68)
- Y57G11C.33 (Ras modification protein ERF4)
- F44A2.13 (ncRNA)
- apd-3 (AP-3 complex subunit delta;AP-3 complex subunit delta domain-containing protein)
- vps-37 (VPS37 C-terminal domain-containing protein)
- aip-1 (AN1-type domain-containing protein)
- sand-1 (Vacuolar fusion protein MON1 homolog)
- F38A1.8 (SRP54-type proteins GTP-binding domain-containing protein)

GO term: protein targeting
The process of targeting specific proteins to particular regions of the cell, typically membrane-bounded subcellular organelles. Usually requires an organelle specific protein sequence motif.
Identifier: GO:0006605
Parent terms: is a establishment of protein localization
Child terms with annotated genes: protein targeting to membrane (42); protein targeting to vacuole (8); protein targeting to peroxisome (1); protein targeting to ER (25)
